Organism: Drosophila melanogaster
Source: Gene Ontology annotations
Aspect: biological process
Evidence codes: IMP mutant phenotype

Genes annotated directly (7):
- bnl (branchless): involved in, IMP PMID:8978613
- btl (breathless): involved in, IMP PMID:15848387; IMP PMID:16831830; IMP PMID:8625828; IMP PMID:8918892
- dmt (dalmatian): involved in, IMP PMID:15848387
- Gyc76C (Guanylyl cyclase at 76C): involved in, IMP PMID:15848387
- Mkp3 (Mitogen-activated protein kinase phosphatase 3): involved in, IMP PMID:16831830
- pnt (pointed): involved in, IMP PMID:15848387
- put (punt): involved in, IMP PMID:12015974

GO term: primary branching, open tracheal system
Formation of primary branches in the open tracheal system. These form from small groups of cells that migrate out at specific positions, organizing into tubes as they migrate. An example of this is found in Drosophila melanogaster.
Identifier: GO:0007428
Synonyms: primary tracheal branching
Parent terms: is a branching involved in open tracheal system development
